Organism: Macaca mulatta
Source: Gene Ontology annotations
Aspect: biological process
Evidence codes: IBA biological aspect of ancestor; IEA electronic annotation

Genes annotated directly (1):
- SSC5D (scavenger receptor cysteine rich family member with 5 domains): involved in, IBA; IEA

GO term: detection of bacterial lipoprotein
The series of events in which a bacterial lipoprotein stimulus is received by a cell and converted into a molecular signal. Bacterial lipoproteins are lipoproteins characterized by the presence of conserved sequence motifs called pathogen-associated molecular patterns (PAMPs).
Identifier: GO:0042494
Parent terms: is a detection of molecule of bacterial origin; is a response to bacterial lipoprotein; part of detection of bacterium
